Curated Gene Ontology annotations of one organism
Evidence codes: ISS sequence or structural similarity

cytochrome-c oxidase activity (molecular function, GO:0004129)
- mt:CoII (Cytochrome c oxidase subunit 2): enables, ISS

mitochondrial inner membrane (cellular component, GO:0005743)
- mt:CoII: located in, ISS

Organism: Drosophila azteca
